Organism: Mus musculus
Source: Alliance of Genome Resources curated wild-type expression
Aspect: anatomical structure
Further genes annotated only to more specific terms: 405

Genes expressed here (106):
- Med13 (mediator complex subunit 13): (TS28, RNA in situ) PMID:41663567
- Cux1 (cut-like homeobox 1): (TS27, immunohistochemistry) PMID:19948250; (TS27, immunohistochemistry) PMID:22821687; 4 more
- Cntnap5a (contactin associated protein-like 5A): (TS28, RNA in situ) PMID:18949514
- Hspa5 (heat shock protein family A (Hsp70) member 5): (TS28, immunohistochemistry) PMID:16282978
- Omg (oligodendrocyte myelin glycoprotein): (TS28, immunohistochemistry) PMID:19892785
- St8sia2 (ST8 alpha-N-acetyl-neuraminide alpha-2,8-sialyltransferase 2): (TS27, RNA in situ) PMID:9231707
- Prmt8 (protein arginine N-methyltransferase 8): (TS28, RNA in situ) PMID:17512914
- Pde2a (phosphodiesterase 2A, cGMP-stimulated): (TS28, immunohistochemistry) PMID:19506089
- Bace2 (beta-site APP-cleaving enzyme 2): (TS28, RNA in situ) PMID:11032903
- Anp32a (acidic nuclear phosphoprotein 32 family member A): (TS28, immunohistochemistry) PMID:25866766
- Lhx2 (LIM homeobox protein 2): (TS27, RNA in situ) PMID:9880598
- D16Ertd472e (DNA segment, Chr 16, ERATO Doi 472, expressed): (TS28, immunohistochemistry) PMID:27404227
- Nek7 (NIMA (never in mitosis gene a)-related expressed kinase 7): (TS28, RNA in situ) PMID:11744387
- Syp (synaptophysin): (TS28, RNA in situ) PMID:24694561; (TS27, RNA in situ) PMID:24694561
- Lrrtm3 (leucine rich repeat transmembrane neuronal 3): (TS28, RNA in situ) PMID:17098871
- Pafah1b1 (platelet-activating factor acetylhydrolase, isoform 1b, subunit 1): (TS28, RNA in situ) PMID:22522921
- Cntn6 (contactin 6): (TS27, RNA in situ) PMID:10717476; (TS28, RNA in situ) PMID:10717476
- Lrrk1 (leucine-rich repeat kinase 1): (TS27, RNA in situ) PMID:20403420
- Tspan5 (tetraspanin 5): (TS27, RNA in situ) PMID:11472858
- Camsap1 (calmodulin regulated spectrin-associated protein 1): (TS28, RNA in situ) PMID:36283405
- Wdr83 (WD repeat domain containing 83): (TS28, immunohistochemistry) PMID:41381792
- Prdm8 (PR domain containing 8): (TS28, immunohistochemistry) PMID:19616129
- Ralgapa1 (Ral GTPase activating protein, alpha subunit 1): (TS28, RNA in situ) PMID:12200424
- Mecp2 (methyl CpG binding protein 2): (TS28, RNA in situ) PMID:15780747
- Fosl2 (fos-like antigen 2): (TS28, RNA in situ) PMID:7700631
- Calb1 (calbindin 1): (TS28, immunohistochemistry) PMID:16807322
- Sox11 (SRY (sex determining region Y)-box 11): (TS27, immunohistochemistry) PMID:27225767
- Ly6h (lymphocyte antigen 6 family member H): (TS28, RNA in situ) PMID:16236524
- Tnk2 (tyrosine kinase, non-receptor, 2): (TS27, RNA in situ) PMID:16750431
- Bhlhe22 (basic helix-loop-helix family, member e22): (TS28, RNA in situ) PMID:12175497; (TS27, RNA in situ) PMID:12175497
- Dyrk1a (dual-specificity tyrosine phosphorylation regulated kinase 1a): (TS28, immunohistochemistry) PMID:9878567
- Satb1 (special AT-rich sequence binding protein 1): (TS27, immunohistochemistry) PMID:22623674
- Ntrk3 (neurotrophic tyrosine kinase, receptor, type 3): (TS28, RNA in situ) PMID:8223273
- Tuba8 (tubulin, alpha 8): (TS28, RNA in situ) PMID:19896110; (TS27, RNA in situ) PMID:19896110
- Upf3b (UPF3 regulator of nonsense transcripts homolog B (yeast)): (TS27, RNA in situ) PMID:23821644; (TS28, RNA in situ) PMID:23821644
- Abhd2 (abhydrolase domain containing 2): (TS28, knock-in reporter) PMID:15721306
- Atp8a2 (ATPase, aminophospholipid transporter-like, class I, type 8A, member 2): (TS28, RNA in situ) PMID:11015572
- Clptm1 (cleft lip and palate associated transmembrane protein 1): (TS28, knock-in reporter) PMID:38942471
- Mllt3 (myeloid/lymphoid or mixed-lineage leukemia; translocated to, 3): (TS27, RNA in situ) PMID:19000783
- Tubb3 (tubulin, beta 3 class III): (TS27, immunohistochemistry) PMID:17656621; (TS28, immunohistochemistry) PMID:27404227
- Ippk (inositol 1,3,4,5,6-pentakisphosphate 2-kinase): (TS28, knock-in reporter) PMID:15939868
- Cdk5 (cyclin dependent kinase 5): (TS27, immunohistochemistry) PMID:20863901
- Prox1 (prospero homeobox 1): (TS28, immunohistochemistry) PMID:17117441
- Wdr45 (WD repeat domain 45): (TS28, immunohistochemistry) PMID:34799629
- Frrs1l (ferric-chelate reductase 1 like): (TS28, knock-in reporter) PMID:27236917
- Meg3 (maternally expressed 3): (TS27, RNA in situ) PMID:23195472
- Gap43 (growth associated protein 43): (TS27, western) PMID:17656621; (TS27, immunohistochemistry) PMID:17656621
- Trio (triple functional domain (PTPRF interacting)): (TS28, RNA in situ) PMID:16943433
- Chd8 (chromodomain helicase DNA binding protein 8): (TS28, RNA in situ) PMID:30574290
- Elmo1 (engulfment and cell motility 1): (TS28, RNA in situ) PMID:31521773
- Elmo2 (engulfment and cell motility 2): (TS28, RNA in situ) PMID:31521773
- Hdac2 (histone deacetylase 2): (TS28, immunohistochemistry) PMID:18651664
- Tbr1 (T-box brain transcription factor 1): (TS28, RNA in situ) PMID:24262147; (TS28, immunohistochemistry) PMID:29088697; 2 more
- Adcy1 (adenylate cyclase 1): (TS28, RNA in situ) PMID:15844169
- Plxna4 (plexin A4): (TS27, RNA in situ) PMID:12591607
- Cables1 (CDK5 and Abl enzyme substrate 1): (TS27, immunohistochemistry) PMID:10896159
- Bmerb1 (bMERB domain containing 1): (TS27, RNA in situ) PMID:25099998
- Map2 (microtubule-associated protein 2): (TS27, immunohistochemistry) PMID:19380719
- Adcy8 (adenylate cyclase 8): (TS28, RNA in situ) PMID:15844169; (TS27, RNA in situ) PMID:15844169
- Kcnk10 (potassium channel, subfamily K, member 10): (TS27, RNA in situ) PMID:23236211
- Satb2 (special AT-rich sequence binding protein 2): (TS28, immunohistochemistry) PMID:29379878; (TS28, immunohistochemistry) PMID:33462115; 4 more
- Trmt1l (tRNA methyltransferase 1 like): (TS28, knock-in reporter) PMID:17198746
- Hs3st2 (heparan sulfate (glucosamine) 3-O-sulfotransferase 2): (TS28, RNA in situ) PMID:15944372
- Cyp46a1 (cytochrome P450, family 46, subfamily a, polypeptide 1): (TS28, immunohistochemistry) PMID:18241055
- Mdga1 (MAM domain containing glycosylphosphatidylinositol anchor 1): (TS27, RNA in situ) PMID:16641224; (TS27, RNA in situ) PMID:21104742; 1 more
- Ncam1 (neural cell adhesion molecule 1): (TS28, immunohistochemistry) PMID:1723996
- Etv1 (ets variant 1): (TS28, RNA in situ) PMID:24262147
- Nme1 (NME/NM23 nucleoside diphosphate kinase 1): (TS28, RNA in situ) PMID:17033939; (TS28, immunohistochemistry) PMID:17033939
- Fezf2 (Fez family zinc finger 2): (TS28, RNA in situ) PMID:24262147
- Prune1 (prune exopolyphosphatase): (TS28, RNA in situ) PMID:17033939; (TS28, immunohistochemistry) PMID:17033939
- Grn (granulin): (TS28, knock-in reporter) PMID:20737593; (TS28, immunohistochemistry) PMID:20737593
- Nos1 (nitric oxide synthase 1, neuronal): (TS28, immunohistochemistry) PMID:16807322
- Sin3a (SIN3 transcription regulator family member A): (TS28, immunohistochemistry) PMID:27399968
- Calb2 (calbindin 2): (TS28, immunohistochemistry) PMID:16807322
- Pomgnt2 (protein O-linked mannose beta 1,4-N-acetylglucosaminyltransferase 2): (TS27, RNA in situ) PMID:22958903
- L1cam (L1 cell adhesion molecule): (TS28, immunohistochemistry) PMID:1723996
- Aass (aminoadipate-semialdehyde synthase): (TS28, RNA in situ) PMID:11163791
- Rbfox3 (RNA binding protein, fox-1 homolog (C. elegans) 3): (TS27, immunohistochemistry) PMID:33863781; (TS28, immunohistochemistry) PMID:1483388; 2 more
- Cux2 (cut-like homeobox 2): (TS27, RNA in situ) PMID:19000783
- Ccn2 (cellular communication network factor 2): (TS27, RNA in situ) PMID:12763067; (TS27, RNA in situ) PMID:12712324
- Maged1 (MAGE family member D1): (TS28, RNA in situ) PMID:12204258
- Enah (ENAH actin regulator): (TS28, knock-in reporter) PMID:10069337
- Dscaml1 (DS cell adhesion molecule like 1): (TS27, RNA in situ) PMID:12051741
- Adam11 (a disintegrin and metallopeptidase domain 11): (TS28, RNA in situ) PMID:12088751
- Smarca1 (SNF2 related chromatin remodeling ATPase 1): (TS28, RNA in situ) PMID:11359880
- Dscam (DS cell adhesion molecule): (TS27, RNA in situ) PMID:12051741
- Disc1 (disrupted in schizophrenia 1): (TS28, immunohistochemistry) PMID:15381924
- Bcl11b (B cell leukemia/lymphoma 11B): (TS27, immunohistochemistry) PMID:25209608; (TS28, immunohistochemistry) PMID:22421355; 2 more
- Adam10 (a disintegrin and metallopeptidase domain 10): (TS28, RNA in situ) PMID:11032903
- Snca (synuclein, alpha): (TS28, RNA in situ) PMID:9601701
- Emx1 (empty spiracles homeobox 1): (TS28, RNA in situ) PMID:8743751; (TS27, RNA in situ) PMID:8743751
- Foxp2 (forkhead box P2): (TS28, immunohistochemistry) PMID:25209608; (TS27, immunohistochemistry) PMID:25209608
- Sfrp1 (secreted frizzled-related protein 1): (TS28, immunohistochemistry) PMID:35210419
- Sil1 (SIL1 nucleotide exchange factor): (TS28, immunohistochemistry) PMID:16282978
- Pcdhga12 (protocadherin gamma subfamily A, 12): (TS28, RNA in situ) PMID:10403819
- Ccne1 (cyclin E1): (TS27, RNA in situ) PMID:20863901; (TS27, immunohistochemistry) PMID:20863901
- Pafah1b3 (platelet-activating factor acetylhydrolase, isoform 1b, subunit 3): (TS28, RNA in situ) PMID:22522921
- Reln (reelin): (TS28, RNA in situ) PMID:9182958
- Kit (Kit proto-oncogene receptor tyrosine kinase): (TS28, RNA in situ) PMID:1811937
- Sox2 (SRY (sex determining region Y)-box 2): (TS28, immunohistochemistry) PMID:35210419
- Lynx1 (Ly6/neurotoxin 1): (TS28, RNA in situ) PMID:16236524
- Plppr1 (phospholipid phosphatase related 1): (TS27, RNA in situ) PMID:16144631
- Cadps (Ca2+-dependent secretion activator): (TS28, immunohistochemistry) PMID:16506193
- Nsdhl (NAD(P) dependent steroid dehydrogenase-like): (TS28, immunohistochemistry) PMID:21129721
- Megf9 (multiple EGF-like-domains 9): (TS27, immunohistochemistry) PMID:16981854
- Cbln2 (cerebellin 2 precursor protein): (TS27, RNA in situ) PMID:16930405

Structure: neocortex layer
Identifier: EMAPA:35588
Parent terms: part of neocortex
Child terms with annotated genes: cortical layer I (95); cortical layer II (300); cortical layer III (306); cortical layer IV (240); cortical layer V (335); cortical layer VI (276)
